junctional epidermolysis bullosa
Rattus norvegicus, Alliance of Genome Resources disease annotations

An epidermolysis bullosa that is characterized by recurrent blistering located in the lamina lucida of the basement membrane secondary to minor trauma, which can cause limited wounds, dehydration, electrolyte abnormalities, severe infection, among other issues, and has material basis in mutation in genes related to laminin 332, which strengthens the skin.

Identifier: DOID:3209
Synonyms: congenital junctional epidermolysis bullosa; epidermolysis bullosa junctionalis; epidermolysis bullosa progressiva; Herlitz's disease; Herlitz disease
Parent terms: is a epidermolysis bullosa
Child terms with annotated genes: junctional epidermolysis bullosa with pyloric atresia (2); junctional epidermolysis bullosa Herlitz type (3); junctional epidermolysis bullosa non-Herlitz type (5)
Evidence codes: IEA electronic annotation

Associated genes (7):
- Col17a1 (collagen type XVII alpha 1 chain): implicated via orthology, IEA based on COL17A1 (Hsa); IEA based on COL17A1 (Hsa), Col17a1 (Mmu)
- Itga3 (integrin subunit alpha 3): implicated via orthology, IEA based on ITGA3 (Hsa)
- Itga6 (integrin subunit alpha 6): implicated via orthology, IEA based on ITGA6 (Hsa)
- Itgb4 (integrin subunit beta 4): implicated via orthology, IEA based on ITGB4 (Hsa)
- Lama3 (laminin subunit alpha 3): implicated via orthology, IEA based on LAMA3 (Hsa), Lama3 (Mmu)
- Lamb3 (laminin subunit beta 3): implicated via orthology, IEA based on LAMB3 (Hsa)
- Lamc2 (laminin subunit gamma 2): implicated via orthology, IEA based on LAMC2 (Hsa)
